abnormal alpha-beta t cell number
Mus musculus (genes given as human orthologs), Harmonizome dataset MPO Gene-Phenotype Associations

aberrant number of T cells that expresses an alpha-beta T cell receptor complex (Mammalian Phenotype Ontology, MP_0012763)

Link: http://www.informatics.jax.org/searches/Phat.cgi?id=MP:0012763
Set type: phenotype
Association: gene-phenotype associations from phenotyping studies of knockout mice
Measurement: association by various assays depending on phenotype

Genes (314):
ABCG1, ACKR4, ACP2, ACSL3, ADCYAP1, ADRM1, AKAP9, ANPEP, AP1G1, APOE, ARHGEF6, ARID5A, ARL4D, ASXL1, ATM, B2M, BACH2, BATF, BBC3, BCL11A, BCL11B, BCL2, BCL2L11, BCL6, BCLAF1,
BHLHE40, BLNK, BMF, BTK, CADM1, CARD11, CBFB, CCL13, CCL5, CCR1, CCR2, CCR4, CCR6, CCR7, CD19, CD247, CD274, CD28, CD3D, CD3E, CD3G, CD4, CD40LG, CD48, CD5,
CD69, CD70, CD74, CD83, CD84, CD8A, CD8B, CDK5RAP2, CDK6, CDKN2A, CHD2, CHD7, CHI3L1, CIITA, CLEC10A, CLEC4G, COL10A1, CORO1A, CPAP, CRTAM, CTSV, CXCL10, CXCR2, CXCR4, CYBC1,
CYLD, DCK, DCLRE1C, DEF6, DGKZ, DIAPH1, DLL1, DOCK2, DOCK8, DUSP4, E2F1, EBI3, ELK4, ENTPD7, EPM2A, ESR1, ETS1, FAS, FBXO7, FOXN1, FOXP2, FOXP3, GCLC, GIMAP1-GIMAP5, GIMAP6,
GPER1, GPR15, GPR83, GRAP, GRAP2, HAVCR1, HAX1, HCST, HELLS, HIVEP2, HLA-A, HLA-DMA, HLA-DOA, HLA-DQA1, HLA-DQB1, HMGN5, HNRNPLL, HP1BP3, ICOS, ID2, ID3, IER3, IFNG, IFNGR1, IGHM,
IL10, IL13, IL13RA1, IL15, IL15RA, IL17A, IL17C, IL17RA, IL2, IL21, IL21R, IL2RB, IL2RG, IL4R, IL5RA, IL6ST, IL7R, IL9R, IRF1, ITFG2, ITGAD, ITGAL, ITGAM, ITGB2, ITGB7,
ITK, ITPKB, JAK3, KAZN, KDELR1, KIAA1549L, KMT5B, LAG3, LAIR1, LAT, LBR, LCK, LCP2, LEP, LEPR, LGALS9B, LIG4, LRFN2, MAP4K5, MAVS, MCL1, MIR155, MMP19, MMP9, MPG,
MPZL2, MSI2, MTOR, MYSM1, NBN, NCAPH2, NCKAP1L, NCOA3, NCR1, NDFIP1, NDST3, NEDD4, NFATC2IP, NFE2L2, NFIL3, NFKB2, NFKBIA, NKX2-3, NLRC5, NLRP3, NOD2, NPY1R, NR1D2, NR3C1, NUP98,
P2RX5, PAX1, PBX1, PDCD1, PDCD1LG2, PEDS1, PIK3C2A, PIK3CG, PITX3, PLA2G10, PLA2G2D, PNP, POLB, PPM1D, PPP5C, PRKCH, PRKCQ, PRKDC, PRMT3, PRSS50, PSMB10, PSMB11, PSMB9, PTPN13, PTPN2,
PTPN22, PTPRC, RAG1, RAG2, RASA3, RASGRP1, RASSF2, RBBP7, RC3H1, REG3G, RFX5, RGS3, RHBDF2, RHOH, RNASE10, RNF8, RORC, RPL22, RRAS, RUNX1, RUVBL2, S1PR1, SACK1G, SAP130, SCARF1,
SEMA4D, SETD1A, SETDB1, SETMAR, SGMS1, SGPL1, SH2D1A, SHARPIN, SHCBP1, SIGLEC1, SIRT1, SIRT2, SIT1, SLC39A3, SP3, SPI1, SPNS2, SPTA1, ST8SIA1, STAT5B, STAT6, STK17B, STK4, SYK, SYTL1,
TAP1, TAP2, TAPBP, TBX21, TCF12, TCF7, TESPA1, TGFB1, THBS1, THEMIS, TICAM1, TIMMDC1, TMEM127, TNF, TNFAIP3, TNFRSF21, TNFSF12, TNFSF15, TNIP1, TOM1L2, TOX, TP53BP1, TPP2, TRIB2, TXNIP,
UNC13D, UNC93B1, USP42, VAV1, VTCN1, WDTC1, WTAP, ZAP70, ZBTB1, ZBTB7B, ZC3H12D, ZEB1, ZNF175, ZNF335
